# Lower Urinary Tract Symptoms

Organism: Homo sapiens
Source: DisGeNET, all sources
Class: Sign or Symptom

Score 0.1 to 0.3 (14):
KLK3 FGFR2 TBX3 HNF1B DLEU1 BET1L BCL11A WDR11 MOB3B CLPTM1L CIMAP1A GATA5 STARD4-AS1 PITX1-AS1

Score below 0.1, mostly text-mined (63):
PLAG1, PROS1, PDE5A, NPEPPS, PSAT1, NGF, AR, ESR1, ARIH1, VDR, TRPV1, PSS, ACR, ADORA2A, ADRA1A, ADRB3, APOB, AQP3, ATM, ALDH7A1, BRCA1, CLU, CRP, CYP3A4, CYP17A1,
DUT, FAAH, GAD1, GATA3, GATA6, GNRH1, HIF1A, KLHL27, KCNK2, MAS1, MCM5, MTR, NOS3, P2RX1, P2RX3, P2RX4, P2RX5, P2RX7, P2RY1, P2RY2, PGR, PVR, SRD5A2, SULT2A1, UPK3A,
ZAP70, TAM, P2RX6, CLOCK, P2RX2, ICMT, PRX, P2RY12, PPP1R14A, C9orf72, IFNL3, LINC01672, P2RX5-TAX1BP3

UMLS: C0574785
